Disease: Pseudo-TORCH Syndrome 2
Species: Homo sapiens
Database: Rat Genome Database disease ontology annotations
Description: An autosomal recessive multisystem disorder characterized by antenatal onset of intracranial hemorrhage, calcification, brain malformations, liver dysfunction, and often thrombocytopenia. The disorder results from inappropriate activation of the interferon (IFN) immunologic pathway.
Identifier: DOID:9001536
Synonyms: PTORCH2; USP18-RELATED CONDITION
Parent terms: is a immune system disease; is a liver disease; is a Pseudo-TORCH Syndrome
Evidence codes: IAGP association of genotype and phenotype

Genes annotated directly (1):
- USP18 (ubiquitin specific peptidase 18): IAGP from ClinVar; IAGP from OMIM; IAGP from ClinVar PMID:25741868
